Organism: Mus musculus (genes given as human orthologs)
Source: Harmonizome dataset Allen Brain Atlas Adult Mouse Brain Tissue Gene Expression Profiles
Set type: tissue
Association: gene-tissue associations by differential expression of gene across tissues
Measurement: gene expression by in situ hybridization

High expression (213):
RPS6KA5 GPR155 RASGRP2 SYNDIG1L ITGA5 TBC1D8 SMAD4 PPP2R2A PARD3 SLC41A1 ACVR1C B3GNT2 ZSWIM6 RASD2 GCNT2 ACVRL1 STK26 PPP1CA RARB KCNK2 SMPD3 KCNA4 ARG2 GPR6 ACY1
BCR ADORA2A SERPINA9 P4HA1 KAZN GNB5 GPRIN3 STRN TACR1 RIC8B JCAD CHMP1B SH3RF2 PRKAR2B SUN2 DRD2 IVNS1ABP ST8SIA3 RGS20 PDE10A GNAL SH2D5 BCL11B CD4 CYLD
SRM PDE7B CBR3 TPST1 INF2 KCNJ2 CPNE5 ELMOD1 SOX8 LRRK2 GPR88 AKAP1 DRD1 VRK1 ADCY5 RGS9 GSG1L CHRM4 TOMM70 SPEG PPP1R1B SPOCK3 SHB CLIP4 DLX6
CDC42EP3 RGS2 GNG7 TESC PPP1R9A CDHR3 OSBPL8 MME KDM3A CACNA2D3 PTPN5 C3orf70 DACH1 ACTN1 DGKB TMEM88 MCHR1 COCH LZTS3 GRIPAP1 PPP1R2 ATP5MF-PTCD1 MBNL2 MYT1L CEBPD
RPS6KA4 NETO1 POU3F4 ELAPOR1 CDK19 PDPK1 GPR83 KIAA0232 DGKI REM2 LPL CIPC ABLIM2 KCNIP2 PMEPA1 HTR1B FAM171A1 CRYBG3 MN1 SYTL5 ARHGEF9 LINGO3 PENK CA11 NUP93
IPPK FRMD8 PDYN MEIS2 OTOF ASIC4 GUCY1A1 PHACTR1 AREL1 TRAIP AP1S1 PLCL2 FLRT3 HPCA SLC2A13 SERTAD4 PTTG1IP SPATA2L PPP1R16B MAN1A1 PPP3CA ARL4D FOXO1 PPP1R7 OR11L1
CACNG4 WNT2 TRERF1 CA12 SORBS1 CCDC187 SMARCD3 FCHO1 RYR1 SLC35D3 SERPINE2 TENT2 MARK2 PCP4 DZIP1L BAG5 FHIP2B CETN2 CNST TMOD1 CHTF8 DGAT2 FAM110B ALCAM SLK
SOWAHA TAC1 TNFAIP6 SCMH1 SLC35E1 RASGEF1A ACTL6B RASGEF1B GTF3C1 SCUBE3 CACNA1H MYO1B GAD1 MLLT10 ZNRF1 NECAB2 CHST15 ERLIN1 LDLRAD4 TRIM35 TDRP TIAM2 SLC25A27 CUZD1 HIRIP3
GABRD ZNF180 NDRG4 HEXB USP28 SEMA5B ANK3 SMG5 PLEKHA5 CALN1 DOCK4 NAA40 CAP1

Low expression (107):
MARCHF1, BCL2A1, SLC9B2, TBC1D25, SLCO1B3, MARVELD3, ATM, CDK5, SLC4A8, NSUN4, IFT122, PLA2G12A, HEATR5A, LYPLAL1, TUBD1, PSTPIP1, KDM4C, ACRV1, GK5, CASP9, HMGCLL1, LYZL4, ANKRD1, RELB, TSHB,
EPHB3, TVP23A, SMC1B, TAF1D, GALNT7, DKK4, CASP8AP2, OR6K2, NEK8, ALOX12B, MYB, MMP20, KRT36, NXT2, USP53, CAMP, ILDR1, SLC24A1, BACH2, PJVK, LRRC61, NUP133, HCRTR2, FAIM2, C5orf63,
ACTN2, AGPAT3, SULT6B1, ARID5B, PUS7L, BATF3, SYT13, AQP9, E4F1, TRMT10A, SARM1, MCM9, SLC16A3, B3GALT4, GPR180, OLFM1, A1BG, IGSF23, B3GNT5, GLDN, ARHGAP6, LY6G5C, TAS2R42, GLUD1, SGCG,
CSRP3, ATP13A2, TERB2, MAST1, NRF1, SLC17A4, CD207, FNDC8, SLC26A1, ICMT, DNAJC6, SNX4, C2orf76, PRMT7, PLG, SAMD3, PALS1, SPOPL, CRBN, SKAP1, ADAM21, STMN2, SZT2, CUBN, LY75,
TCAF2, KLHDC2, ZDHHC16, WDR25, ATP2C2, RHBG, SYP

Gene set: subpallium
The subpallium is the ventral telencephalon of a birds brain. (BRENDA Tissue and Enzyme Source Ontology, BTO_0003401)
